Organism: Rattus norvegicus
Source: Gene Ontology annotations
Aspect: biological process
Evidence codes: IBA biological aspect of ancestor; IDA direct assay; IEA electronic annotation; ISO sequence orthology

Genes annotated directly (10):
- Kcne4 (potassium voltage-gated channel subfamily E regulatory subunit 4): involved in, IBA
- Kcnh2 (potassium voltage-gated channel subfamily H member 2): involved in, ISO
- Kcnk16 (potassium two pore domain channel subfamily K member 16): involved in, IEA; ISO
- Kcnj2 (potassium inwardly-rectifying channel, subfamily J, member 2): involved in, IEA; ISO
- Kcne1 (potassium voltage-gated channel subfamily E regulatory subunit 1): involved in, IBA; ISO
- Kcne5 (potassium voltage-gated channel subfamily E regulatory subunit 5): involved in, IBA
- Kcne3 (potassium voltage-gated channel subfamily E regulatory subunit 3): involved in, IBA
- Kcne2 (potassium voltage-gated channel subfamily E regulatory subunit 2): involved in, IDA PMID:10219239; IBA; ISO
- Kcna1 (potassium voltage-gated channel subfamily A member 1): involved in, IDA PMID:8038169; ISO
- Kcnq1 (potassium voltage-gated channel subfamily Q member 1): involved in, ISO

Further genes annotated to more specific terms (8):
- Kcnh6 (potassium voltage-gated channel subfamily H member 6)
- Kcna5 (potassium voltage-gated channel subfamily A member 5)
- Kcnj8 (potassium inwardly-rectifying channel, subfamily J, member 8)
- Kcnn2 (potassium calcium-activated channel subfamily N member 2)
- Scn2b (sodium voltage-gated channel beta subunit 2)
- Dlg1 (discs large MAGUK scaffold protein 1)
- Kcnd3 (potassium voltage-gated channel subfamily D member 3)
- Kcnj5 (potassium inwardly-rectifying channel, subfamily J, member 5)

GO term: membrane repolarization during action potential
The process in which ions are transported across a membrane such that the membrane potential changes in the direction from the positive membrane potential at the peak of the action potential towards the negative resting potential.
Identifier: GO:0086011
Parent terms: is a membrane repolarization; part of action potential
Child terms with annotated genes: membrane repolarization during cardiac muscle cell action potential (16)
